Organism: Saccharomyces cerevisiae
Source: ChIP-Atlas target genes
Method: ChIP-seq peaks within 1 kb of the transcription start site, averaged over public experiments; at most 1,000 genes are listed

Genes ranked by mean peak score (1000):
YDR524C-B, SNA2, AGE1, CCW12, AHP1, YKL096C-B, CWP2, PAM16, YLR162W, RRT15, YLR161W, YLR159W, YLR156W, TDH3, DFR1, NRD1, RAD50, YLR108C, RPS27A, HOR7, TEF2, TEF1, MMS2, MAD1, MF(ALPHA)2,
RPL9B, SPO24, SED1, ERV2, UPS2, RPS31, SUN4, HHT2, HIS4, RPA34, SHU2, HHF2, TIP41, PET100, SEC10, SIW14, RPL10, FMP25, BUD20, SER3, RPL15B, ILV5, TAL1, MUD1, TPI1,
HIS5, FBA1, RPL7A, BLI1, CMC4, RPL8A, YLR326W, RPL36A, RPS12, YNL146W, MFA2, GLO4, CUE5, ADH1, AMK1, RPL27A, RPL28, MHF1, ZEO1, YAH1, VPS73, PGK1, HTA2, HTB2, HTB1,
ATG33, DUF1, YAP1801, SOL3, MPC2, RPS8A, SBP1, HTA1, AAR2, TDH2, TRS31, ADP1, UTR5, MTC7, HYP2, ENO2, ENO1, CTR2, YHR175W-A, ADK1, YBL071C-B, YHR173C, RPL24B, NAT2, HSP150,
CAF40, MCM3, CIS3, VIK1, RPS3, RPL38, RPS20, RPL7B, TOS2, PET54, YPL199C, ISU1, YHL015W-A, RPS22A, RPS14B, SOP4, ASC1, RPL16B, HHT1, MSI1, HRP1, SHR5, ASN1, YNG1, HHF1,
KTI11, HSP12, RPL3, RPS8B, SEC59, SSA4, YAL037C-A, RPL22B, GCN4, RPS1B, RSF2, YAL037W, TRM11, URA2, TEM1, ODC1, CDC19, OM14, RPL37A, RPL31A, RPL5, EFM3, MBF1, MOB2, RPL32,
BUD22, TRX1, ROX3, SPO19, RPL27B, PDC1, MRPL22, ASN2, BUD7, RPL40A, GIP3, SCS22, YDR042C, SOD1, MDJ1, ADO1, RPL1B, RPL1A, SSN8, PCL10, EMG1, RPS9A, RPL34B, TOS4, KSH1,
GPM1, ARG1, RPL42B, YCR024C-B, SLM5, PMP1, NCE102, RPP0, RPS26B, VPS13, RUB1, VRP1, RXT3, RPL12B, FLR1, YTM1, FSF1, MRM2, RPL16A, SEH1, UGO1, SPO77, PPA2, MLP2, RPL11B,
IPP1, RPL35B, RPL35A, RPS1A, MOT1, LYS9, UTH1, HEM4, RPL12A, RPS6B, RPS6A, YOL057W, NVJ2, DDR2, CYT1, PCL5, RPL41A, GPP1, GLY1, SRF1, RPL41B, SEC39, YOR302W, CPA1, RPS13,
YCP4, RPS23A, RPL43A, AAT2, CPS1, PUF2, RAD30, YGR117C, CIT2, SML1, CMP2, RPL39, RPL19B, RRG1, RPP2A, ARG3, RPS15, RRS1, RPL23A, RPS23B, MRP13, RPS5, COX11, PPH21, RPS14A,
RPL36B, RPL29, ODC2, PSA1, SHB17, RPS0B, INO4, RPL25, YER138W-A, NAT3, ISW2, AIM7, FRD1, RPL23B, DLD3, RPS2, SSU72, YGL188C-A, RPS26A, GOT1, YIL054W, HUG1, AST2, RPL15A, RPL4A,
RPL40B, RPS11A, ECM15, TSR1, RPS29B, ADE16, RPL43B, STE2, MFM1, RPL11A, PRE2, IES6, RPL13A, SNT309, NOP12, DSC3, IDH1, RPS10A, YPR145C-A, LIN1, SFC1, QCR6, RPL9A, RPS4B, POL5,
ERD2, ALD6, SYP1, RPS25B, SYO1, SLX8, OCH1, RPL42A, GYP8, YOR293C-A, YOR292C, PNC1, PMP2, YJL047C-A, UBX6, RPL18A, RPS29A, YBL028C, MNL1, YOL038C-A, PAD1, CUP1-2, CUP1-1, TSA1, TOM7,
CDC55, YLR030W, UIP5, RPL2B, EDS1, PMA1, YOX1, NCE103, PRE6, PMP3, YGL007C-A, HAC1, STF1, EXG1, SSA2, RPS7A, CBK1, YHR054C, AGX1, GTT3, UBI4, RPA14, RPL17A, SEN2, YDR261C-C,
VIR1, AIM39, FRE8, YOR192C-C, YOL103W-A, YHR140W, ARG4, HRI1, RGM1, PCL1, YLR256W-A, SUE1, YOR097C, RPS30B, FYV12, RPS24B, RPP1B, RPL33A, AAC3, REH1, RPL14A, YPL257W-A, YLR157C-A, YER137C-A, YDR365W-A,
SSO2, YML040W, YLR227W-A, YJR026W, UBA1, TRP3, MUP1, RPL31B, RIM15, MRPL28, YGR038C-A, IMD3, ATG23, LSM2, TFA2, EAF5, YPR158C-C, RML2, ARO5, CDC20, RPL20A, RRT5, RPL8B, MFA1, SER1,
MAM33, MHO1, RSC1, RPS4A, MMS21, RNP1, RPL22A, BMT6, RPS22B, HOG1, CPR1, RPL21B, YMR242W-A, ASR1, RPL20B, CAC2, TLD1, YJR028W, UBC6, YSC83, BAP2, RPL14B, TMA20, ANP1, ACT1,
RPL6A, ENT5, PFY1, RPL37B, YPR137C-A, YAR010C, RRP7, RPS9B, PIR1, RPL4B, PLM2, CAF20, DGK1, YGK3, YDR261C-D, ERG25, DIA4, YGR027W-A, RPS27B, UTR2, NUP188, PSF1, CHS7, NTC20, MDM30,
PCL8, RPS21A, GAS1, YCL042W, RPL21A, GLK1, RPL6B, CYC7, PDI1, GCY1, FLX1, YNL054W-A, YLR406C-A, SRL1, VMA16, ARG7, OXR1, YNL042W-B, GPD1, RPL17B, OSH7, EFB1, YIR016W, LSP1, VAC17,
CHA1, LEU4, ECM12, RIM9, STF2, ECT1, YDR365W-B, PHO23, UBC1, GLG1, CYC1, RPP1A, RPS17B, MON1, RPL19A, ULA1, HXT1, SSA1, RIB5, MET4, ACO2, MRH1, ADA2, YDL199C, RPF1,
RHB1, GGC1, SSB1, YJR146W, BMH1, MRS3, SSC1, YNL162W-A, ANB1, POP4, RPS18A, ACO1, RPS11B, TIM9, NOC4, UTR4, CGR1, RAD6, TAH11, YIL134C-A, VHS2, RPL26B, TIP1, DUS4, TDA3,
RPL13B, BBC1, MET28, POR1, YRA1, OCA2, YPR137C-B, VPS55, PDA1, SCW10, RTC3, ARO1, GID7, VMA9, STP22, CCW14, RPL30, ZRT1, GPM2, FZF1, SWF1, FPR4, ENV9, PUN1, LEU9,
IMD2, LDB16, ECM11, SWT1, RPS28A, GLN4, HES1, YHR086W-A, YAP5, YPR158W-A, YOR142W-A, YDR098C-A, YBR012W-A, VPS8, YDL129W, YGR035C, RPL26A, BOP3, YNL054W-B, ICY1, YOR289W, QCR9, INH1, RPS19A, YLR264C-A,
RPS28B, STM1, TIM13, PIB1, RPS0A, TMA19, NUP120, RPS16A, SIP18, PAI3, AAC1, RGS2, GNP1, RIM20, SMT3, YLR345W, PIL1, YMR196W, BAP3, RPS30A, INP52, TMA10, FPR1, ATG27, MTC3,
OST5, YGR035W-A, USE1, EDC2, YMR175W-A, UPS1, CRH1, RPS24A, HIS1, YJL052C-A, TDH1, ARO4, MCD4, YJR027W, YMR051C, YML045W-A, YGR161C-C, YER159C-A, YDR316W-A, YLR287C, RHO1, MDH2, PET9, IRC8, SPE2,
GAL11, HNM1, LEU1, AIT1, AMN1, UBR1, MGM101, SNU13, ECM33, RTN1, RPS17A, GSP1, GID11, MET13, YNL190W, ATP14, ALD5, RPL2A, LYS20, YCL021W-A, TEL1, DED1, RPS19B, YGR038C-B, YLR227W-B,
YNL208W, RSM27, MRP2, RPS16B, RPS7B, AGA2, RPL33B, PAU17, ADE57, TKL1, YLR415C, MLP1, MIC26, VMA6, SMC2, HIS3, BGL2, FKS3, MCT1, YMR230W-A, RPS10B, GFA1, RPS21B, YPL257W-B, YLR157C-B,
YER138C, MTO1, EGD1, TYE7, YBL029C-A, YER034W, SSB2, PGM2, PGM1, MET6, TIM10, TPS1, PEP5, GPA1, DDR48, SPL2, RPL24A, VMA3, YHR138C, PRY2, YBR085C-A, AGP1, MRP10, YOL103W-B, YML039W,
AFT1, ARO9, TMC1, YNL058C, SPO23, PCL7, MMF1, RIM2, FMP23, ECM18, YFL068W, YER190C-B, NRG1, EFT2, EFT1, TFS1, YER160C, VMA13, PLB3, URA3, YJL136W-A, GLG2, HSC82, GDS1, SFT1,
YMR050C, IES5, RPS25A, YML6, MUS81, YBR196C-A, PGI1, YPR158W-B, YGL235W, NPC2, THO1, VHR1, YLR179C, YPT52, UGP1, ETT1, ATP1, CTS1, ILV3, MRM1, HOM2, LCB3, ATP17, RDI1, YBR196C-B,
SCW4, SAC3, TUL1, SAM3, ESS1, MPD1, NPL3, FUR1, AIM17, RGA2, LSM6, YLR035C-A, TIM21, UIP3, QCR7, YHM2, YML045W, YDR316W-B, SGF29, MET31, MIX17, DIP5, RNR1, YEF3, PMA2,
ECM19, ILV2, SAH1, YGR161W-C, ILV6, EGD2, YPS1, TPS2, FLC1, ABM1, CPA2, YOR142W-B, QCR8, AIM34, GDH1, YNL134C, YMR1, MDM31, UTP6, LYS1, HIS7, POP6, ARO3, TOS1, AIM26,
WHI2, YPL264C, ERV14, YLR285C-A, CDC33, HOM3, IDH2, YSY6, RPC10, RPL18B, GLN1, YMR001C-A, YHR214C-C, YHR214C-B, GBP2, CIT1, ARG56, MDL2, ATP15, YDR098C-B, YGP1, RPS18B, YOP1, CPP3, RPC11,
SPO11, EGT2, YHB1, MSC6, ADH5, RTS3, HPT1, YET1, YGR161C-D, YOS1, SHM1, RRI2, MCH4, BPH1, FRM2, YDR262W, CYM1, SNZ1, SNO1, TRR1, SLM4, CHD1, GPA2, LYS21, PMU1,
SBH2, PIR3, YLR159C-A, YLR157C-C, YLR156C-A, YLR154C-H, LNP1, PDX3, BAR1, SMK1, NHP6A, SHM2, SNA3, KAR2, NUT1, IMO32, RPN10, NBL1, OLA1, FMP45, BNA4, YPR158C-D, INO1, GCG1, RPL34A,
CUP9, URA1, YGR109W-B, YGR109W-A, MRPL7, HBT1, TAD2, MAK3, MXR1, YGR026W, HMO1, RAD17, COX5A, UGA3, GIP2, TEA1, TEF4, ATP2, YBR012W-B, DAS1, FMN1, TRM13, MTG1, HSP10, GRX4,
YLR154C-G, SIS1, VMA5, VPS36, DMO1, PUF6, LST8, SHE1, SNL1, MRPS9, ORT1, HSP78, TSL1, SAM4, PRB1, DSE2, ITR1, CIN8, ARO8, TRX2, KIP2, NOP1, YOR192C-B, PEP4, YIL102C,
URH1, YML100W-A, TRP4, YOR131C, SRP1, MKK1, YER175W-A, IFA38, YKR041W, RGT1, TOM22, COG5, ORM2, CUE4, LEU2, CTF8, YJL213W, TMT1, WTM1, BDF1, GPI17, HCA4, GAP1, RIT1, RAS2,
TUB3, GND1, COX14, NSR1, ARG8, ATG11, CLB6, GCD6, LOS1, ARO2, HOP2, YOL097W-A, ASI3, SUR7, VPS25, URA8, RAD61, PEX14, COX18, YDR034C-D, RIO1, LTP1, TMA17, RRP42, PUT3,
HCS1, ATP7, LYS4, YIL082W-A, CAB2, RKM4, BDH1, UBP15, ADH2, HPF1, SPT4, SER2, SSP120, SSP1, CBC2, EXO5, YGR174W-A, YBR287W, CBP4, VID24, SOM1, SLX5, SNC2, CTR3, SNX41

Factor: RPB3 (DNA-directed RNA polymerase II core subunit RPB3)
